microRNA set: GO0005522 profilin binding
Species: Mus musculus
Database: miEAA, miRWalk GO mature

microRNAs (9):
- mmu-miR-340-5p
- mmu-miR-758-3p
- mmu-miR-7b-5p
- mmu-miR-26a-5p
- mmu-miR-362-5p
- mmu-miR-223-3p
- mmu-miR-324-3p
- mmu-miR-24-3p
- mmu-miR-34b-5p
